Disease: primary autosomal recessive microcephaly 8
Species: Rattus norvegicus
Database: Rat Genome Database disease ontology annotations
Description: A primary autosomal recessive microcephaly that has material basis in homozygous or compound heterozygous mutation in the CEP135 gene on chromosome 4q.
Identifier: DOID:0070282
Synonyms: CEP135-RELATED CONDITION; MCPH8
Parent terms: is a autosomal recessive primary microcephaly
Evidence codes: ISO sequence orthology

Genes annotated directly (1):
- Cep135 (centrosomal protein 135): ISO from OMIM; ISO from ClinVar PMID:18414213
